Gene list: phospholipid translocation (GO:0045332)
Species: Drosophila melanogaster
Database: FlyEnrichr library GO Biological Process GeneRIF
Set type: genes linked to the term through PubMed papers that mention both

Genes (13):
Arf1, 192347, SREBP, ninaE, Pi4KIIIalpha, DAT, ATP8B, Sac1, rst, mTor, Pten, trpl, Trpml
